Gene set: TG(20:2n6/18:0/22:5(7Z,10Z,13Z,16Z,19Z))
Species: Homo sapiens
Database: Harmonizome dataset HMDB Metabolites of Enzymes
Link: http://www.hmdb.ca/metabolites/HMDB53313
Set type: metabolite
Association: protein-metabolite associations by manual literature curation
Measurement: association by literature curation

Genes (34):
APOA1, APOA4, APOA5, APOB, APOC3, APOE, CD36, CEL, CES1, CETP, CPT1A, CPT1B, CPT2, DGAT1, DGAT2, LIPA, LIPC, LIPE, LIPF, LIPG, LPL, MGLL, MOGAT1, MOGAT2, MOGAT3,
MTTP, P4HB, PLB1, PNLIP, PNLIPRP1, PNLIPRP2, PNPLA3, PNPLA4, SLC27A1
